Organism: Homo sapiens
Source: MSigDB 2026.2.Hs, Human Phenotype Ontology

Members (38):
- AGBL1 (AGBL carboxypeptidase 1)
- AGK (acylglycerol kinase)
- CHRDL1 (chordin like 1)
- CHST6 (carbohydrate sulfotransferase 6)
- COL17A1 (collagen type XVII alpha 1 chain)
- COL4A3 (collagen type IV alpha 3 chain)
- COL4A4 (collagen type IV alpha 4 chain)
- COL8A2 (collagen type VIII alpha 2 chain)
- CRYAA (crystallin alpha A)
- CRYBA4 (crystallin beta A4)
- CRYBB1 (crystallin beta B1)
- CRYBB2 (crystallin beta B2)
- CRYGC (crystallin gamma C)
- CRYGD (crystallin gamma D)
- CYP4V2 (cytochrome P450 family 4 subfamily V member 2)
- DCN (decorin)
- EXOSC2 (exosome component 2)
- GJA8 (gap junction protein alpha 8)
- GLA (galactosidase alpha)
- GNAQ (G protein subunit alpha q)
- GSN (gelsolin)
- KRT12 (keratin 12)
- LRP1 (LDL receptor related protein 1)
- MAB21L1 (mab-21 like 1)
- MAF (MAF bZIP transcription factor)
- MBTPS2 (membrane bound transcription factor peptidase, site 2)
- MCOLN1 (mucolipin TRP cation channel 1)
- OPN1LW (opsin 1, long wave sensitive)
- OPN1MW (opsin 1, medium wave sensitive)
- PIKFYVE (phosphoinositide kinase, FYVE-type zinc finger containing)
- SAT1 (spermidine/spermine N1-acetyltransferase 1)
- SLC25A4 (solute carrier family 25 member 4)
- SLC4A11 (solute carrier family 4 member 11)
- TACSTD2 (tumor associated calcium signal transducer 2)
- TGFBI (transforming growth factor beta induced)
- TKFC (triokinase and FMN cyclase)
- TRIM37 (tripartite motif containing 37)
- ZEB1 (zinc finger E-box binding homeobox 1)

Gene set: HP_CORNEAL_DYSTROPHY
Corneal dystrophy. The term corneal dystrophy embraces a heterogenous group of bilateral genetically determined non-inflammatory corneal diseases that are restricted to the cornea. [https://orcid.org/0000-0002-0736-9199]
Exact source: HP:0001131
